Gene set: hsa-miR-4474-5p
Species: Homo sapiens
Database: Enrichr library TargetScan microRNA 2017
Set type: predicted targets of a microRNA
Resource: http://www.targetscan.org/

Genes (1756):
AAK1, AARS2, ABCA12, ABCB10, ABCB6, ABCB9, ABCC4, ABCE1, ABCF2, ABHD10, ABHD2, ABI1, ABI2, ABLIM1, ACAP2, ACBD7, ACOT13, ACSF3, ACSL6, ACTG2, ACTR5, ACTR6, ACVR1, ACVR2A, ADAM17,
ADAM20, ADAM28, ADAMTS15, ADAMTS18, ADAR, ADCY6, ADD2, ADGRE2, ADGRE5, ADGRF5, ADGRG2, ADGRG5, ADH4, ADM5, ADO, AFF2, AGGF1, AGPAT4, AGPAT5, AHCTF1, AJUBA, AK2, AK4, AKAP6, AKT3,
ALDH3A2, ALDH9A1, ALG1, ALG10, ALG10B, ALG9, ALKBH4, ALPK3, ALX1, ALX4, AMMECR1L, AMOTL1, ANKRD26, ANKRD33, ANKRD34C, ANKRD6, ANKS4B, ANXA6, AP1G1, AP4E1, APAF1, APBB2, APC, API5, APLN,
APOBEC3A, APOBEC3B, APOL1, APOL3, APOL4, APOOL, AQP11, ARCN1, AREL1, ARGFX, ARHGAP1, ARHGAP11A, ARHGAP20, ARHGAP23, ARHGAP24, ARHGAP25, ARHGAP26, ARHGAP28, ARHGAP5, ARHGEF10, ARHGEF26, ARHGEF7, ARID1B, ARIH1, ARL13B,
ARL16, ARL17A, ARL2BP, ARL3, ARL8A, ARMCX3, ARPP21, ARRDC4, ARSB, ARTN, ASAH1, ASAP2, ASAP3, ASB15, ASB2, ASH1L, ASPH, ASRGL1, ASTN1, ASTN2, ASXL2, ASXL3, ATF1, ATG12, ATG7,
ATOH8, ATP11B, ATP13A3, ATP2B2, ATP5IF1, ATP5MF-PTCD1, ATP6V1A, ATP8B2, ATPAF1, ATRN, ATXN1L, ATXN3, ATXN7, AWAT2, AZI2, B3GALNT2, B4GALT5, BACH2, BAG4, BAHD1, BCAM, BCCIP, BCL10, BCL2, BCL2L1,
BCLAF1, BDKRB2, BEND4, BHMT, BMPR1B, BMPR2, BNC2, BNIPL, BORA, BORCS5, BPNT2, BPTF, BRD10, BRF2, BRWD1, BRWD3, BTLA, BTN3A1, BTN3A2, BTN3A3, C12orf43, C16orf82, C1QTNF2, C20orf202, C20orf203,
C21orf91, C22orf46P, C2orf68, C3orf52, C5orf24, C5orf47, C5orf63, C6orf120, C6orf163, C8orf34, C9orf40, CA5B, CAB39, CABP1, CABP4, CACHD1, CACNA1C, CACNB2, CACNG2, CACUL1, CADPS, CADPS2, CALCOCO2, CALN1, CAMLG,
CAP2, CAPN15, CARNS1, CASK, CASP10, CASQ1, CATSPER2, CAVIN4, CBL, CBX2, CBX7, CC2D1B, CCDC140, CCDC144NL, CCDC149, CCDC152, CCDC170, CCDC25, CCDC50, CCDC62, CCDC69, CCDC71L, CCDC80, CCDC82, CCDC87,
CCDC88A, CCDC93, CCKBR, CCND2, CCNDBP1, CCNJ, CCR5, CCR8, CCSER1, CCZ1, CCZ1B, CD300LG, CD33, CD44, CD53, CD55, CD59, CD80, CD84, CD99, CDC42, CDC50B, CDC6, CDC73, CDH13,
CDIN1, CDIP1, CDK10, CDK6, CDKL2, CDKN2B, CDS2, CEACAM6, CEBPG, CECR2, CEMIP2, CENPN, CEP350, CEP55, CEP57, CEP68, CEP85L, CES4A, CFAP210, CFAP418, CFAP44, CFLAR, CGGBP1, CHAD, CHCHD7,
CHD3, CHD8, CHD9, CHM, CHML, CHORDC1, CHRDL1, CHRNA5, CHRNB2, CHRNB3, CHST11, CHST15, CISD2, CITED2, CLCN4, CLCN5, CLDN18, CLDN19, CLDN2, CLEC2B, CLEC3A, CLLU1, CLN5, CLUH, CLVS1,
CLYBL, CMBL, CMPK1, CMTM6, CNBP, CNGB3, CNKSR3, CNN3, CNOT4, CNST, CNTLN, CNTN5, CNTNAP2, COL5A1, COL8A2, COMMD6, COPS2, COPS3, COQ7, CORO2A, COX15, CPAP, CPLX4, CPM, CPOX,
CRAMP1, CRBN, CREB1, CREB3L2, CREB5, CREBZF, CRH, CRIPTO, CRISP3, CRKL, CSRNP3, CSTF2T, CTPS2, CTR9, CTSC, CTXN2, CUBN, CXADR, CXCL12, CXCL13, CYB5R5, CYBB, CYBRD1, CYCS, CYFIP1,
CYLD, CYP11B2, CYP1A2, CYP20A1, CYP2U1, CYSLTR2, CYTH1, DACH2, DAD1, DAPK2, DAZAP2, DBX2, DCAF10, DCAF12L1, DCAF16, DCTN5, DCTN6, DCUN1D5, DCX, DDHD1, DDIT4, DDOST, DDX10, DDX31, DDX3Y,
DDX46, DDX52, DEFB132, DELE1, DENND11, DENND2C, DENND5B, DENR, DEPDC1B, DEPTOR, DGKE, DGKH, DGKI, DHRS7, DIO2, DIP2B, DIPK1A, DIRC1, DISC1, DISP2, DLG1, DLG2, DLST, DMTF1, DMWD,
DMXL1, DNAAF5, DNAH7, DNAJC24, DNAJC3, DNAL1, DNPEP, DOK6, DPY19L4, DPYD, DSC1, DSG2, DTHD1, DUOX2, DUSP16, DUSP19, DUSP6, DYDC2, DYNC1I2, DYNLL2, DYRK2, DZIP1, EAF1, EBNA1BP2, ECM2,
EDEM3, EEF1A1, EEIG2, EFCAB5, EFHC1, EHBP1L1, EI24, EIF1AD, EIF1AX, EIF3D, EIF4B, EIF4E3, ELAPOR2, ELAVL1, ELF2, ELF3, ELF4, ELFN2, ELK4, ELMO1, ELOVL6, EMCN, EML6, EMP2, ENAH,
ENC1, ENOSF1, ENPP1, ENPP4, ENPP6, ENY2, EOGT, EP400, EPB41L4A, EPDR1, EPHA3, EPHA4, EPHA5, EPHA8, EPM2AIP1, EPS8, EPS8L2, ERAP1, ERBB4, ERBIN, ERCC4, EREG, ERI1, ERMN, ERP44,
ESRRG, ETS1, ETV1, ETV3L, ETV6, EVI2B, EXD2, EYA1, EYS, EZH1, F7, FAM110B, FAM114A2, FAM131B, FAM135B, FAM163A, FAM169BP, FAM20A, FAM20B, FAM221B, FAM229B, FAM8A1, FAR1, FASTKD2, FAXC,
FBXL20, FBXO17, FBXO22, FBXO28, FBXO30, FBXO40, FBXO42, FBXO43, FBXO44, FBXO8, FBXW2, FBXW7, FCER1G, FCGR2A, FCGR2B, FCHSD2, FDX1, FDXACB1, FEZ1, FGF5, FGF9, FGL2, FHDC1, FHIP2A, FKBP5,
FKTN, FLT1, FMN1, FMNL3, FMR1, FNDC3A, FOXJ1, FOXN3, FOXO3, FOXP2, FPGT, FPR3, FRAS1, FRY, FRYL, FSIP1, FSTL5, FUS, FUT4, FYB1, FZD3, GAB1, GABARAPL1, GABPAP1, GABRA4,
GABRB3, GABRG1, GAD1, GALC, GALK2, GALNT10, GALNTL6, GALP, GAPT, GAPVD1, GBA1, GBP3, GBP6, GCLM, GCM1, GDAP1, GDAP2, GFM1, GHITM, GIGYF2, GIT2, GJC3, GLCCI1, GLE1, GLIPR1,
GLRA1, GLRB, GMNC, GNA12, GNG7, GNL3L, GNPTAB, GOLGA1, GOLGA3, GOLT1B, GOPC, GPATCH4, GPC4, GPC6, GPI, GPM6B, GPR12, GPR137C, GPR155, GPR180, GPR26, GPR39, GPR52, GPR82, GPR85,
GPSM1, GRAMD1C, GRIA2, GRIA3, GRIA4, GRIK2, GRIK3, GRIN2A, GRIP1, GRIP2, GRK2, GRM7, GRSF1, GSPT1, GSTT2, GSTT2B, GTF2IRD1, GTF3C4, GTPBP1, GULP1, GXYLT1, GYPA, GYS2, GZMH, H2AZ2,
H3-3B, HADHB, HAPLN4, HAUS3, HBS1L, HCLS1, HCN1, HECTD2, HEG1, HEMK1, HEPACAM2, HEY1, HEY2, HHLA2, HIBCH, HIP1, HLA-DQB1, HLF, HMGB1, HMGN2, HOMEZ, HOOK1, HOOK3, HOXA11, HOXC10,
HPCAL4, HPSE2, HS2ST1, HS6ST3, HSBP1L1, HSD17B13, HSD17B6, HSFY1, HSFY2, HSPH1, HTR2C, HYPK, IBA57, ID3, IDH1, IFNA8, IFT74, IGFL3, IGSF11, IKBIP, IKZF2, IL16, IL17REL, IL18R1, IL22RA2,
IL3, ILDR1, IMP3, ING3, INMT, INO80D, INSR, INSYN2A, IPCEF1, IPO7, IPO9, IQCE, IRAK3, IRAK4, IRGQ, IRS1, IST1, ITGA2, ITGB8, ITK, ITLN2, ITPKB, ITPR2, ITPRID1, ITPRID2,
ITPRIPL2, JAGN1, JAM3, JMY, KBTBD6, KCMF1, KCNA3, KCNA4, KCNAB1, KCND2, KCNE4, KCNJ10, KCNJ12, KCNJ3, KCNK6, KCNMA1, KCNT2, KCTD10, KCTD12, KDM6A, KDR, KEAP1, KHNYN, KIAA0040, KIAA0930,
KIAA1191, KIAA1217, KIAA1328, KIAA1549, KIF1B, KIF21A, KIF24, KIF27, KIF3B, KLB, KLF12, KLHDC7A, KLHL15, KLHL18, KLHL20, KLHL23, KLHL27, KLHL28, KLHL29, KLHL3, KLK10, KLRC4-KLRK1, KLRG1, KLRK1, KMT5B,
KNSTRN, KPNA1, KPNA3, KRTAP1-5, KRTAP4-1, KSR2, KTI12, KY, L3MBTL3, LACC1, LAMC2, LAMP2, LAMP3, LBH, LCOR, LCORL, LDLRAD3, LDLRAP1, LGALS12, LGALSL, LGI2, LIFR, LIMK2, LIN28A, LIN28B,
LIN7C, LINC00598, LINC02694, LINC02872, LINC02897, LINC03040, LINC03122, LIPA, LLPH, LMOD3, LMX1A, LNX1, LOX, LPAR1, LPGAT1, LPP, LRIT2, LRP6, LRP8, LRRC27, LRRC32, LRRC40, LRRC55, LRRC7, LRRC8C,
LUC7L3, LURAP1, LUZP1, LYN, LYPD6, LYRM2, LYRM7, LYVE1, LZTS1, MAB21L3, MACC1, MACROD2, MAFG, MAGI3, MAGOHB, MAOA, MAP1B, MAP3K13, MAP3K2, MAP3K7, MAP4, MAP7, MAPK1, MAPK9, MARCHF1,
MARCHF6, MARVELD1, MASP1, MAST3, MAST4, MBD1, MBD5, MBNL2, MCFD2, MCM9, MCTP2, MCTS1, MDFIC, MDGA2, MDM4, MED19, MEF2A, MEGF11, METTL13, METTL16, METTL6, MFAP5, MGAT4A, MGLL, MICU3,
MID2, MIGA1, MIMS1, MINAR1, MIR646HG, MLEC, MLH3, MMAA, MMADHC, MME, MMP13, MOSPD2, MPI, MPL, MPP7, MPRIP, MRAS, MRE11, MRPL17, MRPL2, MRPL22, MRPL42, MRPS28, MRS2, MRTFB,
MS4A2, MSC, MSR1, MTAP, MTDH, MTF1, MTF2, MTMR7, MTO1, MTPAP, MTREX, MTRF1L, MTRNR2L1, MTRNR2L6, MTX3, MUC20, MXD1, MXRA5, MYBPH, MYCBP, MYD88, MYO1H, MYOCD, MYT1L, NAA15,
NAA50, NAB1, NANOS1, NANP, NAP1L1, NAP1L3, NAPEPLD, NATD1, NAV1, NCAM1, NCBP2, NCKAP1, NCOA7, NDOR1, NDRG3, NDUFAF4, NDUFAF5, NDUFAF7, NDUFB6, NEBL, NEDD4L, NEGR1, NEK6, NELL2, NETO1,
NEUROD4, NFAT5, NFATC2IP, NFIB, NHLRC2, NHP2, NIBAN1, NIPA1, NKD1, NKIRAS1, NLGN1, NLK, NMT2, NOL12, NOL3, NOLC1, NOTCH2NLA, NPAP1, NPLOC4, NPR1, NPTXR, NR1I3, NR2C1, NR2C2, NR2E3,
NR3C1, NR3C2, NR4A3, NRAS, NRG4, NRK, NRXN3, NSL1, NT5DC1, NTRK2, NTS, NTSR1, NTSR2, NUCKS1, NUDCD1, NUDCD3, NUDT16, NUDT6, NUFIP2, NUGGC, NUP50, NXPE3, NXT2, OAS3, OCA2,
OCLN, ODR4, OGA, OGDH, OIP5, OIT3, OLFM3, OLFML2A, OPRK1, OPRL1, OR12D3, ORAI2, ORC4, OSBPL6, OSBPL8, OSTM1, OTP, OTUD6B, OTULINL, OXCT1, P2RY13, P2RY14, P4HTM, PABIR2, PABIR3,
PACC1, PACSIN2, PAFAH1B1, PAG1, PAK2, PALM2AKAP2, PALS1, PANK1, PAPPA, PAQR4, PAQR9, PARVA, PATE3, PATJ, PATL1, PAX3, PBDC1, PBLD, PC, PCARE, PCDH11X, PCDH11Y, PCDH17, PCDH7, PCDHA1,
PCDHA10, PCDHA11, PCDHA12, PCDHA13, PCDHA2, PCDHA3, PCDHA4, PCDHA5, PCDHA6, PCDHA7, PCDHA8, PCDHA9, PCDHAC1, PCDHAC2, PCDHB3, PCGF5, PCGF6, PCLAF, PCLO, PDCD1LG2, PDCD7, PDE10A, PDE11A, PDE6A, PDE6D,
PDGFD, PDP2, PDS5A, PEA15, PECAM1, PELI2, PER2, PEX19, PFKFB2, PGAP1, PGM2L1, PGM3, PHACTR2, PHC1, PHC3, PHF14, PHF7, PHLDA1, PHLDB2, PHLPP1, PHLPP2, PI4K2B, PICALM, PIEZO2, PIGG,
PIGX, PIK3AP1, PIK3CG, PIK3R1, PIN4, PIP4P2, PIP5K1C, PKHD1L1, PKLR, PKN2, PLA2G12B, PLA2R1, PLAGL1, PLCB1, PLCB4, PLCXD3, PLEC, PLEK, PLEKHA2, PLEKHB1, PLEKHG4B, PLEKHG7, PLEKHH1, PLGLB1, PLGLB2,
PLN, PLOD2, PLS1, PLSCR1, PLXDC2, PLXNA2, PLXND1, PMEL, PMEPA1, PMPCB, PNLIP, POC1B, POLD3, POLH, POLR3F, POMT2, PON2, POPDC1, POU4F1, PPARD, PPFIA4, PPHLN1, PPIL6, PPM1A, PPM1E,
PPM1G, PPM1L, PPP1CB, PPP1R12B, PPP1R1B, PPP1R9A, PPP4R4, PPP6R3, PPRC1, PRDM16, PRDM2, PRELP, PREPL, PRICKLE2, PRIMA1, PRKAA2, PRKACB, PRKCB, PRKCE, PRKD3, PRLR, PRR23A, PRR27, PRR5L, PRTG,
PSD3, PSEN1, PSME4, PTAR1, PTBP3, PTCD1, PTCD3, PTGER3, PTGIS, PTP4A2, PTPDC1, PTPN11, PTPRB, PTPRC, PTPRD, PTPRT, PTX3, PUM1, PURA, PUS3, PXMP4, QKI, QSOX2, QTRT2, RAB11FIP2,
RAB18, RAB1A, RAB31, RAB3B, RAB3IP, RAB4A, RAB8B, RABGEF1, RABIF, RAD51, RAP1GDS1, RAP2B, RAPGEF2, RAPGEF5, RAPGEF6, RASAL2, RASGRP3, RAVER2, RBBP9, RBFOX2, RBM15B, RBM19, RBM45, RBM8A, RBMX,
RBMXL1, RBSN, RCAN1, RCC1, RCOR3, RETREG1, RETSAT, RFFL, RGL1, RGS21, RGS4, RGS5, RGSL1, RHBDD1, RHCE, RHO, RHOH, RHOQ, RHPN2, RIMOC1, RINL, RIOK2, RLIM, RMND5A, RNF115,
RNF13, RNF135, RNF141, RNF150, RNF168, RNF169, RNF180, RNF20, RNF215, RNF26, RNF43, RNF8, RNLS, RO60, ROCK2, RORA, RPAP3, RPGRIP1L, RPH3AL, RPL15, RPL28, RPL37, RPS20, RPS24, RPS6KA3,
RPS6KA6, RPS6KL1, RRAGD, RRM2, RRP7A, RSL1D1, RSPO3, RTF1, RTKN2, RUFY2, RUFY3, RUNDC1, RUNX1T1, RYR2, S100A7A, S1PR1, S1PR3, SAMD12, SAMD9, SAP30, SAP30BP, SARAF, SAT2, SBF2, SC5D,
SCAF11, SCAI, SCAMP1, SCARB2, SCD5, SCML1, SCN4B, SCN9A, SCP2, SDCBP, SDHAF1, SEC22A, SEC62, SEMA3A, SEMA3E, SEMA5B, SENP2, SENP5, SEPTIN11, SEPTIN6, SERINC5, SERPINB5, SERPINB9, SERTAD4, SETD5,
SF3A3, SF3B3, SFXN1, SGCD, SGIP1, SGTB, SH2B3, SH3BGRL2, SH3RF1, SH3TC2, SHANK2, SHC1, SHC3, SHISA9, SHPRH, SHROOM3, SIAH2, SIGLEC11, SIKE1, SIM2, SIRT1, SKIC3, SLA, SLAIN1, SLC10A2,
SLC12A3, SLC15A4, SLC15A5, SLC16A2, SLC17A5, SLC1A2, SLC22A15, SLC22A3, SLC23A1, SLC24A1, SLC24A2, SLC24A3, SLC24A4, SLC25A21, SLC26A2, SLC28A1, SLC2A1, SLC2A12, SLC2A8, SLC30A7, SLC31A1, SLC35A1, SLC35A4, SLC35B1, SLC35B3,
SLC35B4, SLC35D1, SLC35E2A, SLC35E2B, SLC35F6, SLC39A2, SLC40A1, SLC47A1, SLC4A7, SLC4A8, SLC5A1, SLC5A3, SLC5A7, SLC6A1, SLC6A15, SLC6A6, SLC7A14, SLC7A2, SLC9A6, SLC9A8, SLCO1A2, SLIT3, SLITRK4, SLU7, SMAD2,
SMAD4, SMAGP, SMARCC2, SMARCE1, SMC2, SMCHD1, SMG5, SMU1, SMYD5, SNCA, SNN, SNX1, SNX14, SNX6, SOCS5, SORD, SORL1, SOST, SOX11, SPANXN5, SPATA6L, SPATS2L, SPCS3, SPINT2, SPIRE1,
SPN, SPON1, SPOPL, SPPL3, SPRED1, SPRY3, SPTLC2, SPTLC3, SPTSSA, SRD5A1, SREK1IP1, SRGAP1, SRI, SRP9, SRPK1, SRRD, SRRM4, SRSF1, SRSF12, SRSF7, ST13, ST6GALNAC1, ST8SIA1, ST8SIA3, STAC,
STAC2, STAP1, STARD7, STAT5B, STAT6, STEAP4, STK10, STK11, STK17B, STK32B, STK36, STK4, STMP1, STOM, STRA6, STRADA, STRN, STRN3, STX11, STX3, STXBP5, STYK1, STYX, SUDS3, SULF1,
SUMO3, SUPT7L, SUSD6, SUV39H1, SUV39H2, SWAP70, SYCE1, SYK, SYNC, SYNCRIP, SYNJ2BP, SYNM, SYNPO2, SYT15, SYT2, SYT7, SYTL5, SZRD1, TACC1, TACC2, TAF5, TAF5L, TANC2, TAOK1, TAPBPL,
TARDBP, TASP1, TATDN3, TBC1D12, TBC1D15, TBC1D2B, TBC1D5, TBC1D8B, TBX18, TBX3, TC2N, TCAF1, TDO2, TDRD9, TECRL, TENM2, TENT5C, TERF1, TES, TESK1, TET2, TEX19, TEX30, TFAP2B, TGFBR1,
THAP11, THAP9, THEM4, THEMIS, THPO, THSD4, TLCD4, TLL1, TLL2, TLNRD1, TLR4, TMBIM6, TMCC1, TMCO1, TMED5, TMEM132B, TMEM135, TMEM143, TMEM151A, TMEM167A, TMEM182, TMEM184A, TMEM229A, TMEM236, TMEM255A,
TMEM268, TMEM33, TMEM50B, TMEM65, TMEM9B, TMF1, TMIE, TMOD2, TMPRSS11BNL, TMPRSS11D, TMTC1, TNFSF11, TNFSF14, TNNI1, TNPO1, TNPO3, TNRC6A, TNRC6B, TOX, TPD52L3, TPH2, TPM1, TPM3, TRA2B, TRAM1,
TRAM1L1, TRAPPC10, TREM2, TRIB1, TRIM10, TRIM13, TRIM14, TRIM37, TRIM58, TRIM66, TRIM67, TRIQK, TRMT10A, TRMT9B, TRNT1, TRPC3, TRPC4AP, TRUB1, TSC22D1, TSGA10, TSLIG3A, TSPAN2, TSPAN5, TTC19, TTC33,
TTLL4, TTPAL, TUBB1, TUBB6, TUBG1, TUBGCP4, TWF2, TXLNB, TXLNGY, TXNDC12, TXNDC5, TYRO3, U2SURP, UBA5, UBA6, UBAP1, UBD, UBE2D1, UBE2D2, UBE2D3, UBE2J1, UBE2QL1, UBN1, UBN2, UBQLN3,
UBTF, UBXN2A, UGT2B7, UHMK1, UNC13A, UNC5C, UNC5D, UNC80, UPF2, UQCRB, URB1, USB1, USP1, USP16, USP31, UTP15, UTP18, UTP23, VANGL1, VAPB, VARS1, VASH1, VASH2, VAX1, VCPIP1,
VEZT, VGLL3, VPS13D, VPS26C, VPS37A, VSTM4, VSX2, VTI1A, VWA5A, VWA5B1, VXN, WASF1, WASF3, WASL, WDHD1, WDR33, WDR35, WDR89, WDR91, WIPF1, WNK1, WNT16, WNT2, WSB1, WWC2,
XG, XIAP, XKR5, XPNPEP1, XPR1, XRN1, YBX3, YES1, YIPF5, YPEL2, YTHDC1, ZBED4, ZBP1, ZBTB1, ZBTB33, ZBTB44, ZBTB7A, ZBTB8A, ZC2HC1A, ZC3H10, ZC3H12C, ZC3HC1, ZCCHC7, ZDBF2, ZDHHC14,
ZDHHC2, ZDHHC23, ZDHHC3, ZDHHC8, ZEB2, ZER1, ZFHX3, ZFP14, ZFX, ZHX2, ZHX3, ZIK1, ZNF117, ZNF12, ZNF148, ZNF189, ZNF2, ZNF208, ZNF215, ZNF234, ZNF250, ZNF260, ZNF3, ZNF300, ZNF319,
ZNF324, ZNF324B, ZNF326, ZNF354C, ZNF366, ZNF367, ZNF37A, ZNF397, ZNF418, ZNF423, ZNF441, ZNF451, ZNF470, ZNF491, ZNF501, ZNF510, ZNF513, ZNF519, ZNF521, ZNF524, ZNF527, ZNF528, ZNF555, ZNF566, ZNF577,
ZNF592, ZNF614, ZNF618, ZNF619, ZNF629, ZNF630, ZNF648, ZNF652, ZNF665, ZNF667, ZNF670, ZNF704, ZNF71, ZNF716, ZNF721, ZNF740, ZNF764, ZNF776, ZNF84, ZNF91, ZNF92, ZNFX1, ZNHIT6, ZNRF3, ZSCAN18,
ZSCAN25, ZSCAN9, ZSWIM6, ZSWIM7, ZXDC, ZYG11B
